Gene set: mir545
Organism: Homo sapiens
Source: Harmonizome dataset GeneRIF Biological Term Annotations
Set type: biological term
Association: gene-biological term associations from literature-supported statements describing functions of genes
Measurement: association by literature curation
microRNA 545. microRNAs (miRNAs) are short (20-24 nt) non-coding RNAs that are involved in post-transcriptional regulation of gene expression in multicellular organisms by affecting both the stability and translation of mRNAs. miRNAs are transcribed by RNA polymerase II as part of capped and polyadenylated primary transcripts (pri-miRNAs) that can be either protein-coding or non-coding. The primary transcript is cleaved by the Drosha ribonuclease III enzyme to produce an approximately 70-nt stem-loop precursor miRNA (pre-miRNA), which is further cleaved by the cytoplasmic Dicer ribonuclease to generate the mature miRNA and antisense miRNA star (miRNA*) products. The mature miRNA is incorporated into a RNA-induced silencing complex (RISC), which recognizes target mRNAs through imperfect base pairing with the miRNA and most commonly results in translational inhibition or destabilization of the target mRNA. The RefSeq represents the predicted microRNA stem-loop. [provided by RefSeq, Sep 2009] (NCBI Entrez Gene Database, 664614)

Genes (4):
- CDK4 (cyclin dependent kinase 4)
- CCND1 (cyclin D1)
- PLAAT4 (phospholipase A and acyltransferase 4)
- MIR545 (microRNA 545)
